Organism: Homo sapiens
Source: Probes & Drugs

Targets (4):
- JAK2 (Janus kinase 2): inhibitor; biochemical pActivity 7.0
- NTRK1 (neurotrophic receptor tyrosine kinase 1): inhibitor; biochemical pActivity 9.0
- NTRK2 (neurotrophic receptor tyrosine kinase 2): inhibitor; biochemical pActivity 9.0
- NTRK3 (neurotrophic receptor tyrosine kinase 3): inhibitor; biochemical pActivity 9.0

Compound: emzeltrectinib
